increased bile salt level
Mus musculus, Mouse Genome Informatics, Mammalian Phenotype annotations of single-gene genotypes

increased concentration of the steroid salts derived from cholesterol in the liver, produced as bile acids and secreted in the biliary system as bile salts; these play an important role in the digestion and absorption of fats

Identifier: MP:0004789
Synonyms: increased bile acid level
Parent terms: is a abnormal bile salt level; is a increased lipid level
Child terms with annotated genes: increased feces bile salt level (1)

Genes whose perturbation gives this phenotype (21):
- Slc13a1 (solute carrier family 13 (sodium/sulfate symporters), member 1): Slc13a1<tm1Mark>/Slc13a1<tm1Mark> PMID:14578452; Slc13a1<tm1Mark>/Slc13a1<+> PMID:14578452
- Mboat4 (membrane bound O-acyltransferase domain containing 4): Mboat4<tm2Vlcg>/Mboat4<tm2Vlcg> PMID:21965605
- Pcsk9 (proprotein convertase subtilisin/kexin type 9): Pcsk9<m1Bms>/Pcsk9<m1Bms> PMID:23614904
- Abcb11 (ATP-binding cassette, sub-family B member 11): Abcb11<tm1Wng>/Abcb11<tm1Wng> PMID:11172067
- Gcgr (glucagon receptor): Gcgr<tm1Mjch>/Gcgr<tm1Mjch> PMID:23160527
- Fabp6 (fatty acid binding protein 6): Fabp6<tm1Lbal>/Fabp6<tm1Lbal> PMID:23251388
- Arv1 (ARV1 homolog, fatty acid homeostasis modulator): Arv1<tm1.2Geno>/Arv1<tm1.2Geno> PMID:29491146
- Slc10a1 (solute carrier family 10 (sodium/bile acid cotransporter family), member 1): Slc10a1<tm1Tac>/Slc10a1<tm1Tac> PMID:25641256
- Mir122 (microRNA 122): Mir122<tm1.1Kgh>/Mir122<tm1.1Kgh> PMID:22820288
- Kmt2d (lysine (K)-specific methyltransferase 2D): Kmt2d<Gt(RRT024)Byg>/Kmt2d<+> PMID:25346535
- Stard10 (StAR related lipid transfer domain containing 10): Stard10<tm1Saaa>/Stard10<tm1Saaa> PMID:23200860
- Cyp2c70 (cytochrome P450, family 2, subfamily c, polypeptide 70): Cyp2c70<em1Sjka>/Cyp2c70<em1Sjka> PMID:35934110
- Slco3a1 (solute carrier organic anion transporter family, member 3a1): Slco3a1<em1Smoc>/Slco3a1<em1Smoc> PMID:30063921
- Nr0b2 (nuclear receptor subfamily 0, group B, member 2): Nr0b2<tm1Ddm>/Nr0b2<tm1Ddm> PMID:12062085
- Abcb4 (ATP-binding cassette, sub-family B member 4): Abcb4<tm1Bor>/Abcb4<tm1Bor> PMID:21292027
- Ift88 (intraflagellar transport 88): Ift88<Tg737Rpw>/Ift88<Tg737Rpw> PMID:11773599
- Pon3 (paraoxonase 3): Pon3<tm1Dmsh>/Pon3<tm1Dmsh> PMID:25477283
- Sik3 (SIK family kinase 3): Sik3<tm1Htake>/Sik3<tm1Htake> PMID:22662228
- Mirc13: Mirc13<tm1.1Mtm>/Mirc13<tm1.1Mtm> PMID:29093267
- Sox17 (SRY (sex determining region Y)-box 17): Sox17<tm1Ysk>/Sox17<+> PMID:23293295
- Nr1h4 (nuclear receptor subfamily 1, group H, member 4): Nr1h4<tm1Gonz>/Nr1h4<tm1Gonz> PMID:17183066; Nr1h4<tm1Kok>/Nr1h4<tm1Kok> PMID:12917447; Nr1h4<tm1Gonz>/Nr1h4<tm1Gonz> PMID:17720959; 3 more

Further genes annotated to more specific terms (1):
Slc10a2
